Organism: Bos taurus
Source: Gene Ontology annotations
Aspect: biological process
Evidence codes: IBA biological aspect of ancestor; IEA electronic annotation

Genes annotated directly (2):
- NQO1 (NAD(P)H quinone dehydrogenase 1): involved in, IEA
- TTPA (alpha tocopherol transfer protein): involved in, IBA

GO term: vitamin E metabolic process
The chemical reactions and pathways involving vitamin E, tocopherol, which includes a series of eight structurally similar compounds. Alpha-tocopherol is the most active form in humans and is a powerful biological antioxidant.
Identifier: GO:0042360
Synonyms: tocopherol metabolic process; tocopherol metabolism; vitamin E metabolism
Parent terms: is a metabolic process
